urogenital system development
Homo sapiens, Harmonizome dataset GO Biological Process Annotations 2023

The process whose specific outcome is the progression of the urogenital system over time, from its formation to the mature structure. (Gene Ontology, GO_0001655)

Link: http://amigo.geneontology.org/amigo/term/GO_0001655
Set type: biological process
Association: gene-biological process associations from curated gene annotations
Measurement: association by literature curation

Genes (11):
- SHH (sonic hedgehog signaling molecule)
- ANXA1 (annexin A1)
- ALOX15B (arachidonate 15-lipoxygenase type B)
- PAX8 (paired box 8)
- SOX9 (SRY-box transcription factor 9)
- EPHB3 (EPH receptor B3)
- EPHB2 (EPH receptor B2)
- LHX1 (LIM homeobox 1)
- OXSR1 (oxidative stress responsive kinase 1)
- OSR2 (odd-skipped related transciption factor 2)
- PAX2 (paired box 2)
